Organism: Homo sapiens
Source: Harmonizome dataset DepMap CRISPR Gene Dependency
Set type: cell line
Association: gene-cell line associations by sensitivity of cell line to gene knockdown
Measurement: relative cell proliferation

Genes (330):
EMD, TRAF1, LBR, HABP4, PCDHAC2, CDKN1C, SUN2, VGLL4, PRDM5, DOK2, PLEKHG3, SCX, RNF222, NEMP1, SYT3, PAFAH1B2, BOK, SLC6A7, CIB1, SUCO, ACTL7B, DAB2IP, TRPC3, PCDHGA3, GALNT9,
ZDHHC2, MGA, HRAS, TRPC5, ASCL4, B3GAT2, TACR1, AJM1, GLI4, NAT16, RTL8B, ZNF8, GPR27, AMDHD1, FNDC10, ASIC4, GPR87, TMEM109, LTN1, GFY, APP, PLXDC2, RPL3L, GPR156, FAM181A,
NTF3, ACOT8, EPN3, KRT81, GPRC5D, ACSS1, ITIH2, MTDH, PPP2R5C, PTH2, DSP, SOCS2, BARX1, DPPA5, TRH, BTD, RTL8C, MMP17, ARSI, OCA2, H3C10, PPFIBP2, NCOR2, CYS1, ACSBG2,
PCDH19, MROH7, CNNM1, KCNN1, LMNB1, RETREG3, GPATCH8, BTN1A1, TMEM89, BNIP5, DTNBP1, H4C13, TXLNA, UNC13D, LILRA4, ENPP7, AGTR2, ZCCHC13, TTC19, OR1J2, C16orf95, MYO5B, CYP27A1, LIN7C, FGFBP3,
L3MBTL1, PINK1, RELL1, FRAT2, GABRD, MYF5, COPS9, TMEM54, TCIRG1, PER3, TOR1AIP1, DNM1, ICAM5, GPR132, HACD1, PPP1R3F, RERGL, SSTR4, UBAP1L, ZSWIM3, TPRG1L, TNFSF13B, NRG2, FKBP8, SPTBN4,
CRHR1, MIGA1, CDKL5, SUN3, SFTPC, PIH1D1, TWIST1, ACSS2, CHST11, TLR1, CNTNAP3, H3C3, IGFBP3, DLGAP2, ZACN, CD55, TSPAN33, SMYD1, FGF11, PLXNC1, P2RY6, RTL9, MROH1, ANKRD46, A3GALT2,
TAPT1, KCNA1, TMBIM1, RNASEH1, PUDP, OSBPL10, GPR155, POU3F1, TNIP3, NKX3-2, HOXD13, ORMDL1, FOXA1, ARFIP2, FBXW8, NRL, EPB42, LMNTD2, SAC3D1, IDE, VAMP2, PNOC, RITA1, NUDT16L1, ZFP90,
HOOK3, TIMP1, C10orf105, BAD, CDX4, ZNF680, EIF2AK3, TMEM174, TMEM140, PRR19, CACNA1S, TOR4A, CYB561, NHERF2, FBXO22, GPATCH2, TUBA1A, PROCA1, OR12D3, RGMA, TMEM179B, PLEKHJ1, PCSK4, ARTN, SMLR1,
KLK4, P3H1, ADAP1, WWP1, PAQR6, ZNF696, RNF123, CHST14, KCNG2, ATP1A3, RFLNA, PARD3B, MASP1, KIF1A, KRT20, BTNL8, STAB1, CADM1, MAF, BSN, MID2, TENM3, QDPR, KRTAP1-1, POU1F1,
THAP10, CAVIN2, SOWAHD, SYDE2, FGF14, CSTB, MMEL1, IGF2BP2, RASD2, MB, MAGED1, CRIM1, GGTLC1, TM4SF5, SLC25A53, RIC3, RETREG1, PRKCZ, FBXO31, NAGLU, CABP7, MYBL1, ZMPSTE24, TMEM51, ACRV1,
SAMD4A, INSL3, DMRTB1, LRRN2, AQP3, ZNF428, ZNF853, ST8SIA6, IPO5, OVCA2, RNF135, ARL4D, PODXL2, NAV1, CDC25A, UCMA, CST9L, GUCY1B1, CYP46A1, RAP2A, PELI3, TMEM185B, LRRC8E, GSK3A, PYY,
B3GNT4, SLC9C1, PGAP3, CDC50A, EPC2, RCOR2, RBFOX3, ANKS6, PTPRG, LPCAT3, TMIE, MGST2, RBP3, STPG3, BHLHA9, RNFT2, ZNF668, ABCA3, MXRA8, NAA11, GP5, DRAM1, CORO7, ZNF75A, CNEP1R1,
HPD, GSPT2, KRTAP15-1, CASS4, KCNC4, HRH3, PSKH1, PALM, MAP1LC3B, APLN, ERVFRD-1, MYCBPAP, CHGA, PCNX3, CFAP73, ZNF622, STUM, PXDC1, CDCA7L, ACMSD, WDTC1, NCCRP1, ANKRD30B, DIAPH3, SALL2,
OR2T2, FAM81A, TSSK6, CNOT12, PRELP

Gene set: MCC13
cell line derived from -666 (Catalogue of Somatic Mutations In Cancer)
Link: https://depmap.org/portal/cell_line/ACH-001550
